complement activation, alternative pathway
Xenopus tropicalis, Gene Ontology annotations

Any process involved in the activation of any of the steps of the alternative pathway of the complement cascade which allows for the direct killing of microbes and the regulation of other immune processes.

Identifier: GO:0006957
Synonyms: complement cascade, alternative pathway
Parent terms: is a complement activation; is a innate immune response
Aspect: biological process
Evidence codes: IBA biological aspect of ancestor

Genes annotated directly (1):
- cfb (complement factor B): involved in, IBA
